# protein localization to Golgi membrane (GO:1903292)

Organism: Danio rerio
Source: FishEnrichr library GO Biological Process GeneRIF Predicted zscore
Set type: genes predicted for the term from their co-expression with genes already linked to it

Genes (73):
- abrab (actin binding Rho activating protein b)
- acvr1l (activin A receptor, type 1 like)
- anln (anillin, actin binding protein)
- ap1b1 (adaptor related protein complex 1 subunit beta 1)
- atp1a1a.1 (ATPase Na+/K+ transporting subunit alpha 1a, tandem duplicate 1)
- avpr1ab (arginine vasopressin receptor 1Ab)
- cacna1ab (calcium voltage-gated channel subunit alpha1 Ab)
- casp2 (caspase 2, apoptosis-related cysteine peptidase)
- cc2d2a (coiled-coil and C2 domain containing 2A)
- ccnb1 (cyclin B1)
- ccnb2 (cyclin B2)
- cdh1 (cadherin 1, type 1, E-cadherin (epithelial))
- cdt1 (chromatin licensing and DNA replication factor 1)
- chd8 (chromodomain helicase DNA binding protein 8)
- chn1 (chimerin 1)
- clcn2b (chloride voltage-gated channel 2b)
- csrp1a (cysteine and glycine rich protein 1a)
- ctcf (CCCTC-binding factor (zinc finger protein))
- ctnna1 (catenin alpha 1)
- ctnnb2 (catenin, beta 2)
- ctsba (cathepsin Ba)
- draxina (dorsal inhibitory axon guidance protein a)
- egfra (epidermal growth factor receptor a (erythroblastic leukemia viral (v-erb-b) oncogene homolog, avian))
- enpp1 (ectonucleotide pyrophosphatase/phosphodiesterase 1)
- epb41l5 (erythrocyte membrane protein band 4.1 like 5)
- fgfr1a (fibroblast growth factor receptor 1a)
- foxn3 (forkhead box N3)
- galr2b (galanin receptor 2b)
- gbf1 (golgi brefeldin A resistant guanine nucleotide exchange factor 1)
- gcgrb (glucagon receptor b)
- gon4lb (gon-4 like b)
- il1b (interleukin 1, beta)
- il6st (interleukin 6 cytokine family signal transduce)
- irag2 (inositol 1,4,5-triphosphate receptor associated 2)
- jmjd6 (jumonji domain containing 6, arginine demethylase and lysine hydroxylase)
- kdm6ba (lysine demethylase 6Ba)
- kif1b (kinesin family member 1B)
- kif7 (kinesin family member 7)
- ldb2a (LIM domain binding 2a)
- llgl1 (LLGL scribble cell polarity complex component 1)
- llgl2 (LLGL scribble cell polarity complex component 2)
- lmo7b (LIM domain 7b)
- lnx2b (ligand of numb-protein X 2b)
- mef2d (myocyte enhancer factor 2d)
- micall2a (mical-like 2a)
- mul2 (mitochondrial E3 ubiquitin protein ligase 2)
- myog (myogenin)
- ncapd2 (non-SMC condensin I complex, subunit D2)
- neo1a (neogenin 1a)
- pak4 (p21 protein (Cdc42/Rac)-activated kinase 4)
- pdlim5a (PDZ and LIM domain 5a)
- plcg1 (phospholipase C, gamma 1)
- plxnb2a.1 (plexin b2a, tandem duplicate 1)
- prpf8 (pre-mRNA processing factor 8)
- rab8a (RAB8A, member RAS oncogene family)
- rac3b (Rac family small GTPase 3b)
- racgap1 (Rac GTPase activating protein 1)
- rb1 (retinoblastoma 1)
- robo4 (roundabout, axon guidance receptor, homolog 4 (Drosophila))
- scrib (scribble planar cell polarity protein)
- slc16a3b (solute carrier family 16 member 3b)
- smad7 (SMAD family member 7)
- sox19b (SRY-box transcription factor 19b)
- stk36 (serine/threonine kinase 36 (fused homolog, Drosophila))
- tbx16l (T-box transcription factor 16, like)
- thsd7aa (thrombospondin, type I, domain containing 7Aa)
- tmprss4a (transmembrane serine protease 4a)
- tnpo2a (transportin 2a)
- tp53bp2b (tumor protein p53 binding protein, 2b)
- traf2a (Tnf receptor-associated factor 2a)
- urb2 (URB2 ribosome biogenesis homolog)
- vps39 (VPS39 subunit of HOPS complex)
- zdhhc16a (zDHHC palmitoyltransferase 16a)
